Organism: Drosophila melanogaster
Source: FlyEnrichr library GO Cellular Component 2018
Set type: genes annotated to a Gene Ontology cellular component

Genes (18):
- p24-1 (p24-related-1)
- ergic53 (ergic53)
- CG5510 (uncharacterized protein)
- eca (eclair)
- ArfGAP3 (ADP-ribosylation factor GTPase activating protein 3)
- p24-2 (p24-related-2)
- Sec22 (Secretory 22)
- CG14971 (uncharacterized protein)
- opm (opossum)
- CG9308 (uncharacterized protein)
- CHOp24 (CHOp24)
- Yif1 (Yip1-interacting factor 1)
- bai (baiser)
- CG31787 (uncharacterized protein)
- Gnpnat (Glucosamine-phosphate N-acetyltransferase)
- alphaCOP (Coat Protein (coatomer) alpha)
- loj (logjam)
- gammaCOP (Coat Protein (coatomer) gamma)

Set: endoplasmic reticulum-Golgi intermediate compartment (GO:0005793)
